Organism: Homo sapiens
Source: DSigDB
Evidence: text mining of abstracts

Genes named with it (58):
- CYP21A2 (cytochrome P450 family 21 subfamily A member 2): PMID 22951291, 23345132, 23073980, 22170725, 21164260
- ESR1 (estrogen receptor 1): PMID 21311577, 21766324, 22830442, 22275727, 20683693, 21335947
- PPARG (peroxisome proliferator activated receptor gamma): PMID 23442644, 22266320, 23423946, 22349439, 22349439, 20932825
- HSD17B6 (hydroxysteroid 17-beta dehydrogenase 6): PMID 23524847, 23073980, 22072737, 21164260, 21303972, 23878291
- LEP (leptin): PMID 23665441, 21303958, 22334715, 19883744, 20541665, 20574675
- VCAM1 (vascular cell adhesion molecule 1): PMID 22504554, 22504554, 23117931, 23117931, 20557886
- CASP3 (caspase 3): PMID 20599910, 22227485, 23643730, 23696570, 22912365
- BCL2 (BCL2 apoptosis regulator): PMID 22289340, 22044672, 23432584, 24726471, 20048343
- HSD17B1 (hydroxysteroid 17-beta dehydrogenase 1): PMID 23376007, 23898489, 21802064, 19760627, 23196782, 22072737
- GCK (glucokinase): PMID 21630551, 21177791, 21455413, 24412121, 23379240, 20204290
- PRL (prolactin): PMID 23379240, 23885104, 24849685, 23843810, 22078782, 22078782
- DECR1 (2,4-dienoyl-CoA reductase 1): PMID 21299452, 22272144, 20823678, 24434282, 22773874
- SRD5A1 (steroid 5 alpha-reductase 1): PMID 23405782, 21731732, 24411083, 21795608, 24457841, 20018190
- IL6 (interleukin 6): PMID 21881585, 20043171, 21525625, 22213519, 23016593, 24116284
- VEGFA (vascular endothelial growth factor A): PMID 22707412, 20503393, 21755674, 20307879, 21257919, 21257919
- KRT5 (keratin 5): PMID 20233794, 24789081, 20043108, 21365123, 21365123
- HSD3B1 (hydroxy-delta-5-steroid dehydrogenase, 3 beta- and steroid delta-isomerase 1): PMID 23780684, 23766127, 20524793, 20534728, 23258647, 23258647
- AKR1B1 (aldo-keto reductase family 1 member B): PMID 21161538, 21349712, 22591338, 19895913, 19995608, 23252714
- TP53 (tumor protein p53): PMID 22859066, 22486281, 21051157, 23442644, 23943159, 25072326
- HMX3 (H6 family homeobox 3): PMID 21796524, 21539451, 23449329, 22922989, 24103312
- NR3C1 (nuclear receptor subfamily 3 group C member 1): PMID 22999881, 21443514, 21903046, 20230007, 22280402, 20398752
- MAPK3 (mitogen-activated protein kinase 3): PMID 21872641, 23801677, 21764903, 22019845, 23349861, 21374593
- CYP2B6 (cytochrome P450 family 2 subfamily B member 6): PMID 20580788, 22773874, 21397009, 22072737, 21164260, 23878291
- CDH2 (cadherin 2): PMID 19901020, 19901020, 21479359, 21479359, 20048343
- KISS1 (KiSS-1 metastasis suppressor): PMID 22778229, 22668987, 22668987, 21363930, 21363930, 22822161
- CBX8 (chromobox 8): PMID 22190929, 22154085, 23041672, 24105621, 21357687, 21386657
- UGT2B17 (UDP glucuronosyltransferase family 2 member B17): PMID 23294483, 21541968, 20628005, 23792589, 20736324, 20056642
- PNPLA3 (patatin like domain 3, 1-acylglycerol-3-phosphate O-acyltransferase): PMID 22334715, 19883744, 20147730, 19500113, 21521268, 24203061
- HSD17B3 (hydroxysteroid 17-beta dehydrogenase 3): PMID 23766127, 23480967, 24424066, 23186779, 24793988, 21365123
- INS (insulin): PMID 22154764, 20147730, 20574675, 22199289, 21747118, 21521268
- HSD11B2 (hydroxysteroid 11-beta dehydrogenase 2): PMID 23647539, 23993097, 22691413, 24424066, 22753664, 22753664
- ALB (albumin): PMID 20406780, 21908999, 20231367, 22048968, 21374593, 21653631
- PGR (progesterone receptor): PMID 22486281, 20057162, 20618419, 22280402, 19941958, 20531057
- INSR (insulin receptor): PMID 20147730, 22199289, 21747118, 24472754, 20971625, 20971625
- PCNA (proliferating cell nuclear antigen): PMID 22520510, 23225433, 23690843, 23651036, 20082326, 22691413
- BRD2 (bromodomain containing 2): PMID 20228170, 24552220, 20231367, 20410197, 21677041, 23724293
- IGFBP1 (insulin like growth factor binding protein 1): PMID 21855913, 21839661, 24844347, 22606355, 23016593, 21471532
- IGF1 (insulin like growth factor 1): PMID 22199289, 22199289, 21764895, 20435684, 21465482, 21465482
- EGFR (epidermal growth factor receptor): PMID 20835432, 20213108, 24779793, 21613411, 21606113, 22922989
- CYP2C8 (cytochrome P450 family 2 subfamily C member 8): PMID 22178793, 23641057, 19917284, 21753903, 21620560, 22276943
- CYGB (cytoglobin): PMID 21502890, 21753903, 23073980, 22773874, 21397009, 22291466
- EGF (epidermal growth factor): PMID 23225433, 21764895, 23442644, 23405127, 21613411, 22734619
- EREG (epiregulin): PMID 23144751, 21208659, 19864317, 19864317, 20136687, 20410197
- SHBG (sex hormone binding globulin): PMID 21345159, 24522103, 20668046, 24552220, 20406780, 20534765
- FGF7 (fibroblast growth factor 7): PMID 23946540, 24807244, 21765438, 23442644, 20048343
- DDR2 (discoidin domain receptor tyrosine kinase 2): PMID 23946540, 22731611, 21539451, 22434086, 23449329, 22922989
- ESR2 (estrogen receptor 2): PMID 20410197, 25029850, 19941958, 22649380, 20557886
- POMC (proopiomelanocortin): PMID 22269996, 21303958, 23880372, 21418339, 20299490, 22649380
- TNF (tumor necrosis factor): PMID 20043171, 20043171, 22597534, 24885093, 20557886
- ACKR5 (atypical chemokine receptor 5): PMID 21767963, 23585426, 19726620, 21829352, 20557886
- CYP17A1 (cytochrome P450 family 17 subfamily A member 1): PMID 22951291, 22087261, 22087261, 23766127, 22170725, 20524793
- TMPRSS2 (transmembrane serine protease 2): PMID 22154085, 24466341, 22212979, 22212979, 20534728, 24323034
- SRD5A2 (steroid 5 alpha-reductase 2): PMID 20395661, 21511288, 22194745, 23513070, 23513070, 23112260
- FGF13 (fibroblast growth factor 13): PMID 23946540, 20503393, 20503393, 21764903, 23424081, 22562653
- ROCK1 (Rho associated coiled-coil containing protein kinase 1): PMID 19901020, 24789999, 20207835, 20082326, 23930605
- NONO (non-POU domain containing octamer binding): PMID 20605780, 21412226, 20534728, 21809344, 22753664
- SIL1 (SIL1 nucleotide exchange factor): PMID 21168874, 21454244, 24844347, 21575967, 21868746, 20969601
- GYPE (glycophorin E (MNS blood group)): PMID 22167351, 20007295, 22047493, 22086872, 22086872, 22086872

Compound: Androstanolone
